Organism: Homo sapiens
Source: KEA3, The Kinase Library library
Content: substrates predicted from peptide-array kinase motifs

Predicted substrates (70):
ABLIM3 ACLY ADD2 AHNAK ARHGAP33 ARHGEF15 ARHGEF2 ARHGEF40 BAG3 CD226 CD300LB CD33 CHRM2 CLK3 CORO1C DAB1 DDR2 DDX41 DLG3 DNAJC5 EFNB1 EFNB2 EGFR EIF1 EIF1B
EIF3I ELMO2 EML4 EPB41 EPHA7 FLNB GAB1 GAB2 GTF2E1 GTF2I IRS1 IRS2 IRS4 JAK1 JUNB LAMTOR1 LPXN MYLK NAALADL2 NYAP2 OPHN1 PLPPR4 PLXNB1 PTBP1 PWP2
RAPH1 RIPK1 RPS12 SEC14L2 SEC14L3 SH2D3C SIGLEC10 SIPA1L1 SRC SRSF9 SYNE2 TASOR2 TET2 THEMIS TNRC6B TRA2A TTN TYK2 UMPS YES1

Kinase: CSFR (colony stimulating factor 1 receptor)
